Primary Infection Nos
Homo sapiens, Harmonizome dataset DisGeNET Gene-Disease Associations

Link: https://www.disgenet.org/browser/0/1/0/C0948192
Set type: disease
Association: gene-disease associations curated from genetic association studies
Measurement: genetic association by data aggregation from genome-wide association and other genetic association studies

Genes (59):
- ABCB7 (ATP binding cassette subfamily B member 7)
- CASP3 (caspase 3)
- CBR1 (carbonyl reductase 1)
- CCR5 (C-C motif chemokine receptor 5)
- CD274 (CD274 molecule)
- CD40 (CD40 molecule)
- CORIN (corin, serine peptidase)
- CREB1 (cAMP responsive element binding protein 1)
- CRNKL1 (crooked neck pre-mRNA splicing factor 1)
- CXCR4 (C-X-C motif chemokine receptor 4)
- EGR1 (early growth response 1)
- ERVW-1 (endogenous retrovirus group W member 1, envelope)
- FUT4 (fucosyltransferase 4)
- GBP1 (guanylate binding protein 1)
- GEM (GTP binding protein overexpressed in skeletal muscle)
- HLA-B (major histocompatibility complex, class I, B)
- IDO1 (indoleamine 2,3-dioxygenase 1)
- IFNA1 (interferon alpha 1)
- IFNA13 (interferon alpha 13)
- IFNG (interferon gamma)
- IL10 (interleukin 10)
- IL15 (interleukin 15)
- IL17D (interleukin 17D)
- IL18 (interleukin 18)
- IL1B (interleukin 1 beta)
- IL2 (interleukin 2)
- IL22 (interleukin 22)
- IL27 (interleukin 27)
- IL27RA (interleukin 27 receptor subunit alpha)
- IL33 (interleukin 33)
- IL3RA (interleukin 3 receptor subunit alpha)
- IL4 (interleukin 4)
- IL4R (interleukin 4 receptor)
- IRF7 (interferon regulatory factor 7)
- KIR3DL1 (killer cell immunoglobulin like receptor, three Ig domains and long cytoplasmic tail 1)
- LDLR (low density lipoprotein receptor)
- MBL2 (mannose binding lectin 2)
- MRGPRF (MAS related GPR family member F)
- MYDGF (myeloid derived growth factor)
- NECTIN1 (nectin cell adhesion molecule 1)
- NOG (noggin)
- PLAAT4 (phospholipase A and acyltransferase 4)
- POLE3 (DNA polymerase epsilon 3, accessory subunit)
- POU2F1 (POU class 2 homeobox 1)
- PPP6R2 (protein phosphatase 6 regulatory subunit 2)
- RBFOX2 (RNA binding fox-1 homolog 2)
- RIGI (RNA sensor RIG-I)
- ROBO3 (roundabout guidance receptor 3)
- RUMY1 (regulator of UNG2 and MKLN1 interacting yippee protein 1)
- RUMY2 (RUMY family member 2)
- SENP8 (SUMO peptidase family member, NEDD8 specific)
- SLC10A1 (solute carrier family 10 member 1)
- TICAM1 (TIR domain containing adaptor molecule 1)
- TLR3 (toll like receptor 3)
- TLR4 (toll like receptor 4)
- TNFRSF14 (TNF receptor superfamily member 14)
- TRAF3 (TNF receptor associated factor 3)
- TRIM69 (tripartite motif containing 69)
- TSHR (thyroid stimulating hormone receptor)
